# Sjogren-Larsson syndrome

Organism: Homo sapiens
Source: Rat Genome Database disease ontology annotations
Evidence codes: EXP inferred from experiment; IAGP association of genotype and phenotype

A syndrome that is characterized by ichthyosis, mental retardation, spastic paraparesis, macular dystrophy, and leukoencephalopathy, and has material basis in autosomal recessive inheritance of homozygous or compound heterozygous mutation in the aldehyde dehydrogenase 3 family member A2 (ALDH3A2) gene, which encodes fatty aldehyde dehydrogenase, on chromosome 17p11.

Genes annotated directly (2):
- ALDH3A2 (aldehyde dehydrogenase 3 family member A2): EXP from CTD PMID:16837225; IAGP from ClinVar; IAGP from OMIM; 14 more
- KRT14 (keratin 14): IAGP from ClinVar PMID:10971341

Identifier: DOID:14501
Synonyms: ALDH3A2-RELATED CONDITION; ALDH3A2-RELATED DISORDERS; congenital icthyosis, mental retardation, spasticity syndrome; FALDH deficiency; fatty acid alcohol oxidoreductase deficiency; Fatty Alcohol:NAD+ Oxidoreductase Deficiency
Parent terms: is a autosomal recessive disease; is a ichthyosis; is a syndrome; is a Genetic Skin Diseases; is a lipid storage disease
